# glial cell development

Organism: Macaca mulatta
Source: Gene Ontology annotations
Aspect: biological process
Evidence codes: IEA electronic annotation

The process aimed at the progression of a glial cell over time, from initial commitment of the cell to a specific fate, to the fully functional differentiated cell.

Genes annotated directly (2):
- SOX11 (SRY-box transcription factor 11): involved in, IEA
- SOX4 (SRY-box transcription factor 4): involved in, IEA

Further genes annotated to more specific terms (56):
- NDRG1 (N-myc downstream regulated 1)
- B4GALT6 (beta-1,4-galactosyltransferase 6)
- PLP1 (proteolipid protein 1)
- CLU (clusterin)
- TREM2 (triggering receptor expressed on myeloid cells 2)
- IFNG (interferon gamma)
- ANO1 (anoctamin 1)
- GRN (granulin precursor)
- PSEN1 (presenilin 1)
- CSPG5 (chondroitin sulfate proteoglycan 5)
- S100A9 (S100 calcium binding protein A9)
- NRROS (negative regulator of reactive oxygen species)
- TNFRSF1A (TNF receptor superfamily member 1A)
- EIF2B2 (eukaryotic translation initiation factor 2B subunit beta)
- AGER (advanced glycosylation end-product specific receptor)
- ERBB2 (erb-b2 receptor tyrosine kinase 2)
- ARHGEF10 (Rho guanine nucleotide exchange factor 10)
- MIOS (meiosis regulator for oocyte development)
- SOS1 (SOS Ras/Rac guanine nucleotide exchange factor 1)
- HRAS (HRas proto-oncogene, GTPase)
- MAPK3 (mitogen-activated protein kinase 3)
- DLL1 (delta like canonical Notch ligand 1)
- IFNGR1 (interferon gamma receptor 1)
- LGI4 (leucine rich repeat LGI family member 4)
- SOD1 (superoxide dismutase 1)
- PALS1 (protein associated with LIN7 1, MAGUK p55 family member)
- APP (amyloid beta precursor protein)
- ERBB3 (erb-b2 receptor tyrosine kinase 3)
- GRB2 (growth factor receptor bound protein 2)
- EIF2B4 (eukaryotic translation initiation factor 2B subunit delta)
- C5AR1 (complement C5a receptor 1)
- PRX (periaxin)
- TENM4 (teneurin transmembrane protein 4)
- ADGRG6 (adhesion G protein-coupled receptor G6)
- MDK (midkine)
- CNTNAP1 (contactin associated protein 1)
- CNTN1 (contactin 1)
- MAPK1 (mitogen-activated protein kinase 1)
- TGFB1 (transforming growth factor beta 1)
- GPM6B (glycoprotein M6B)
- NCMAP (non-compact myelin associated protein)
- MYRF (myelin regulatory factor)
- MAP2K1 (mitogen-activated protein kinase kinase 1)
- FA2H (fatty acid 2-hydroxylase)
- SOX10 (SRY-box transcription factor 10)
- EIF2B1 (eukaryotic translation initiation factor 2B subunit alpha)
- RAF1 (Raf-1 proto-oncogene, serine/threonine kinase)
- EIF2B5 (eukaryotic translation initiation factor 2B subunit epsilon)
- PLEC (plectin)
- MYOC (myocilin)
- TPPP (tubulin polymerization promoting protein)
- EIF2B3 (eukaryotic translation initiation factor 2B subunit gamma)
- SIRT2 (sirtuin 2)
- DAG1 (dystroglycan 1)
- B4GALT5 (beta-1,4-galactosyltransferase 5)
- PI4KA (phosphatidylinositol 4-kinase alpha)

Identifier: GO:0021782
Parent terms: is a cell development; part of glial cell differentiation
Child terms with annotated genes: astrocyte development (12); oligodendrocyte development (19); microglia development (2); Schwann cell development (23); glial cell projection elongation (3)
